# 2,4-Di-tert-butylphenol

Organism: Homo sapiens
Source: DSigDB
Evidence: PubChem bioassay activity

Targets (2):
- CYP19A1 (cytochrome P450 family 19 subfamily A member 1): Potency 54.2611 uM; Potency 54.4827 uM
- ESR1 (estrogen receptor 1): Potency 48.5577 uM; ER Potency (uM) 52.4314 uM
